negative regulation of protein kinase activity (GO:0006469)
Caenorhabditis elegans, WormEnrichr library Coexpression Predicted GO Biological Process 2018

Set type: genes predicted for the term from their co-expression with genes already linked to it

Genes (200):
spn-4 ced-3 gpd-4 cdc-48.1 szy-4 rde-3 dagl-2 htp-3 mes-1 crml-1 xpb-1 set-9 num-1 ife-3 C04B4.2 lin-36 gfat-2 puf-6 mex-5 cin-4 ima-2 gld-1 tbck-1 ZK973.1 lex-1
hop-1 samp-1 F52C6.3 polh-1 mel-28 sqv-5 puf-5 lst-4 par-3 xpf-1 Y57A10A.31 pole-1 nprt-1 ima-1 czw-1 impt-1 swah-1 efa-6 rtel-1 gfat-1 unc-40 lat-1 cpar-1 oma-2 chin-1
let-99 smg-8 snpc-1.2 mrp-4 K12D12.5 zwl-1 cec-7 let-711 unc-71 hxk-1 hrde-1 sqv-2 glh-2 klp-7 npp-7 mtm-9 icp-1 ikke-1 usp28 prg-1 pold-1 gpd-1 atx-3 kin-4 T12C9.7
erl-1 fcho-1 orc-1 rtcb-1 vab-1 mex-1 nos-3 top-3A ppfr-4 sip-1 ubq-1 pup-2 cyp-31A3 lin-5 hrdl-1 cgh-1 zyg-11 dab-1 inx-22 hcp-3 tdc-1 rin-1 pygl-1 abi-1 sun-1
M04F3.5 sel-5 rga-3 ptr-2 ufd-3 msh-6 cpb-3 apr-1 puf-3 plk-2 him-6 rbg-3 daz-1 cye-1 npp-9 hmp-2 srgp-1 ani-2 dna-2 rme-2 C01F1.6 acly-2 cyp-31A2 pak-2 tbcd-1
klp-18 glp-1 sqv-1 rml-1 puf-8 apx-1 clk-2 hcp-4 ari-1.4 mre-11 drp-1 Y49F6B.9 hmg-12 vacl-14 ints-2 F44B9.8 imb-2 rsa-2 zif-1 meg-3 lin-23 klp-19 chl-1 mex-6 popl-1
tim-1 ifet-1 tbc-2 zipt-7.1 hcp-1 meg-1 marc-3 cpg-2 lem-4 mei-2 kca-1 F30F8.10 lin-41 him-17 spd-1 ntl-2.2 elli-1 rpn-2 gld-3 K04C1.5 dro-1 cyb-2.2 sep-1 tlk-1 com-1
par-4 rnp-8 F26F2.7 usip-1 npp-14 meg-4 wago-4 cdc-25.1 nos-1 hpr-17 cpg-1 gla-3 aka-1 gon-14 spd-5 pgap-1 fem-3 mrp-7 zyg-9 gld-4 uba-1 meg-2 mut-7 plk-1 such-1
